GO term: oxidised low-density lipoprotein particle receptor activity
Species: Homo sapiens
Database: Gene Ontology annotations
Description: Combining with an oxidised low-density lipoprotein particle and delivering the oxidised low-density lipoprotein particle into the cell via endocytosis.
Identifier: GO:0150025
Synonyms: ox-LDL particle receptor activity; oxidised LDL particle receptor activity; oxidized LDL particle receptor activity; oxidized low-density lipoprotein particle receptor activity; oxLDL particle receptor activity
Parent terms: is a lipoprotein particle receptor activity
Aspect: molecular function
Evidence codes: IDA direct assay; IMP mutant phenotype

Genes annotated directly (1):
- CD36 (CD36 molecule (CD36 blood group)): enables, IMP (occurs in retinal pigment epithelial cell; part of low-density lipoprotein particle clearance) PMID:27607416; IDA (directly positively regulates protein tyrosine kinase activity) PMID:7538425
